microRNA set: GO0051287 nad binding
Species: Rattus norvegicus
Database: miEAA, miRWalk GO mature

microRNAs (1):
rno-miR-214-3p
